# EW-18

Organism: Homo sapiens
Source: Harmonizome dataset COSMIC Cell Line Gene Mutation Profiles
Set type: cell line
Association: gene-cell line associations by mutation of gene in cell line
Measurement: gene mutation by data aggregation

Genes (312):
A2ML1, ABCA1, ABCA6, ABCB9, ABCC11, ABL2, ACCSL, ACRBP, ACTL9, ADAM18, ADAM2, ADAMTSL2, ADD2, ADGRF1, ADGRL3, AEN, ALPK2, AMY2B, ANKEF1, ANKRD6, ANKS1A, ANO5, ANO7, AP1M1, APP,
AQR, ARAP2, ASB10, ASTN2, ATAD2, ATG9B, ATP6V1A, ATP9B, ATRX, BCL2L13, BEND2, BRD1, CAT, CAVIN4, CCDC40, CCDC63, CCDC86, CD109, CEP162, CEP170, CFAP74, CHL1, CHRNA7, CKAP2L, COBL,
COL17A1, COL3A1, COL5A3, CORIN, CPT1C, CR2, CRABP2, CRAT, CRISP1, CSPG4, CYFIP1, CYSLTR2, DCC, DECR1, DMPK, DMXL1, DNAAF5, DNAH14, DNAH17, DNAH5, DNAJC9-AS1, DNM2, DOCK6, DSC3, DSG2,
DYNC1H1, ECT2L, EDAR, EGR1, ELAPOR2, EPB41L1, EPB41L4A, ERI2, EVA1A, EWSR1, FAM135A, FAM9A, FASTKD4, FBLN2, FBN1, FBXO10, FBXO30, FBXO47, FGD2, FGD5, FGD6, FGF10, FHL3, FHOD1, FIBIN,
FIP1L1, FRAS1, FRK, FSHR, FUT2, GAK, GALNT2, GALNTL5, GAS6, GBP7, GCM1, GCN1, GDF2, GNL3L, GNS, GPR82, GPR83, GREM2, GRIN2A, GRIP2, GRM5, H3C1, HERC1, HEYL, HIVEP3,
HLA-DRB1, HSDL2, HSPA1A, HUWE1, IGF2R, IGSF10, IL1RAPL1, INPP5F, IQUB, ITPR1, JAG1, JAK3, JAKMIP3, KBTBD8, KIAA0586, KIAA1549, KIAA1614, KIAA1671, KIRREL1, KLHL1, KLHL14, KLHL34, KMT2A, KYAT3, LAMA1,
LRRN3, LYN, MAGEC3, MAN2A1, MAP3K11, MAP3K15, MAP7D2, MDH2, MED27, MGAT5B, MLLT6, MMP24, MOCOS, MROH2A, MUC16, MUC4, MUC6, MYO10, MYO1A, NCAPG2, NDUFAF3, NEB, NELL2, NFASC, NOTCH1,
NR1I2, NSMAF, OCIAD1, OR10J5, OR13C3, OR1D2, OR1L6, OR2B6, OR52J3, OR8U3, OR9G1, ORC2, OSMR, OTUD6A, PADI1, PAK6, PALB2, PCDHGA10, PCDHGA4, PGM2L1, PHC3, PHLPP2, PIGN, PIK3C2G, PKHD1L1,
PLEKHA7, PLS1, POF1B, POFUT3, POLQ, POTED, POTEG, POTEM, PPEF2, PPFIBP2, PPP1R12B, PPP6R2, PREX2, PRUNE1, PRUNE2, PTCHD3, PTPRF, PXN, RAB1A, RAD50, RAD54B, RALGPS1, RALYL, RCN3, RFX7,
RNASE4, RNASET2, ROBO2, ROBO4, RPA2, RPS19, RREB1, RTTN, SALL1, SCGB1A1, SCN5A, SCUBE1, SEC23A, SEMA6B, SEZ6L, SHISA5, SHPRH, SLC25A13, SLC26A9, SLC2A3, SLC44A5, SLC61A1, SLC71A3P, SLFN11, SLITRK1,
SMTN, SNTB1, SNX30, SP110, SPG11, STAB2, STK25, STK26, STK3, SUN1, SVIL, SYNE1, TAF1, TBC1D8B, TBC1D9B, TBCA, TBX10, TCERG1, TCF20, TCHH, TCHHL1, TCP10L2, TDRD7, THOC2, THUMPD2,
TIMM50, TMEM181, TMEM63C, TMPRSS9, TNFRSF19, TP53, TPCN1, TRAPPC9, TREX2, TRIM27, TRIP12, TRMT9B, TSGA13, TSPAN18, TSPAN2, TSPAN32, TVP23A, TXLNG, UNC80, UPF2, WDFY3, WDR7, WDR87, ZEB1, ZNF100,
ZNF106, ZNF185, ZNF250, ZNF383, ZNF420, ZNF502, ZNF562, ZNF611, ZNF618, ZNF629, ZNF644, ZNF793
